# BL70

Organism: Homo sapiens
Source: Harmonizome dataset CCLE Cell Line Gene CNV Profiles
Set type: cell line
Association: gene-cell line associations by copy number variation of gene across cell lines
Measurement: copy number variation by microarray

Human Burkitt lymphoma cell line; established from the tumor tissue at relapse of a 16-year-old Caucasian boy with Burkitt lymphoma. (BRENDA Tissue and Enzyme Source Ontology, BTO_0003855)

High copy number (13):
SYTL5, PTBP3, DISC1, TSNAX-DISC1, PARP12, ZSCAN5A, RPS5, RBFOX1, STK38L, DHRS4L2, DHRS4, YY1AP1, PTPRN2

Low copy number (186):
TTL, NPSR1, GPHB5, NPSR1-AS1, NYNRIN, LOC100507334, MIR4267, PROC, MIR4783, MAP3K2, IWS1, MYO7B, GPR17, LIMS2, SAP130, POLR2D, AMMECR1L, SFT2D3, CYP27C1, POPDC1, TMEM177, CFAP221, TSN, PTPN4, TFCP2L1,
TMEM185B, BUB1, TMEM37, DBI, RNU4ATAC, NIFK, C1QL2, MTLN, ERCC3, MALL, UGGT1, WDR33, HS6ST1, CHCHD5, POLR1B, IL37, FLJ42351, SLC20A1, CKAP2L, IL1B, IL1A, INHBB, LINC01101, EPB41L5, C2orf76,
MIR663B, EN1, ACTR3, LOC100499194, PAX8-AS1, PAX8, IL36G, IL36B, IL36A, MIR4782, FOXD4L1, RALB, PLCB1, CCDC74B, CLASP1, MED15P9, DDX18, IL38, INSIG2, DPP10-AS1, ANKRD30BL, ARL6IP6, LOC100144595, SCTR, SLC35F5,
CCDC93, LINC01191, IL36RN, PSD4, RABL2A, ZC3H8, ZC3H6, RGPD8, MERTK, TMEM87B, ANAPC1, MARCO, YY1P2, MIR4773-1, MIR4773-2, TNFAIP6, ARL5A, RBM43, NMI, RIF1, RPRM, STAM2, DDX11L2, ZNG1B, NXPH2,
ABCB5, VMA22, IMP4, PTPN18, GYPC, KIF5C, SPOPL, SMPD4, MMADHC, STEAP3, FAM138B, MIR3679, MAP3K19, CCNT2-AS1, ACMSD, CCNT2, LOC389033, FBLN7, NIFK-AS1, LOC401010, RND3, TUBA3D, FAR2P2, LINC03124, LINC01120,
RAB6D, GPR148, POTEE, CCDC74A, LOC440910, EPC2, POTEF, KYNU, RAB3GAP1, RAB6C, LOC100507600, CXCR4, DARS1, HNMT, AMER3, FAM168B, PLEKHB2, MZT2A, MIR4784, ARHGEF4, PABPC1P2, PRPF40A, LYPD6, WASH2P, MIR128-1,
RAB6C-AS1, MCM6, LCT, CDRT15P3, FMNL2, ZEB2-AS1, NCOA7, UBXN4, KCNJ3, ZEB2, ACVR2A, ORC4, LYPD1, CACNB4, ZRANB3, LINC00221, CHL1, TEX41, BCL2L11, GLI2, NPHP1, ACOXL, QTMAN, ARHGAP15, FAR2P1,
NBPF14, NRCAM, R3HDM1, FAM30A, MZT2B, IL1RN, HOMER2, LYPD6B, TMEM163, CYP4F30P, DPP10
